Gene set: LINC02578
Species: Homo sapiens
Database: Enrichr library lncHUB lncRNA Co-Expression
Set type: genes whose expression correlates most with the named gene across public RNA-seq samples
Resource: https://amp.pharm.mssm.edu/lnchub/

Genes (100):
- CD14 (CD14 molecule)
- OR8H2 (olfactory receptor family 8 subfamily H member 2)
- GALK1 (galactokinase 1)
- FAM9A (family with sequence similarity 9 member A)
- MPST (mercaptopyruvate sulfurtransferase)
- NDUFAF2 (NADH:ubiquinone oxidoreductase complex assembly factor 2)
- SURF1 (SURF1 cytochrome c oxidase assembly factor)
- MYRFL (myelin regulatory factor like)
- NDUFB10 (NADH:ubiquinone oxidoreductase subunit B10)
- RPRM (reprimo, TP53 dependent G2 arrest mediator homolog)
- PAXX (PAXX non-homologous end joining factor)
- CEACAM21 (CEA cell adhesion molecule 21)
- OR2J2 (olfactory receptor family 2 subfamily J member 2)
- ANAPC11 (anaphase promoting complex subunit 11)
- ADGRG4 (adhesion G protein-coupled receptor G4)
- SLC36A3 (solute carrier family 36 member 3)
- OR10C1 (olfactory receptor family 10 subfamily C member 1)
- CDY1 (chromodomain Y-linked 1)
- GLIPR1L2 (GLIPR1 like 2)
- LENG9 (leukocyte receptor cluster member 9)
- SLC35D3 (solute carrier family 35 member D3)
- CXCR3 (C-X-C motif chemokine receptor 3)
- DIRAS3 (DIRAS family GTPase 3)
- MRPL12 (mitochondrial ribosomal protein L12)
- YBEY (ybeY metalloendoribonuclease)
- TMEM89 (transmembrane protein 89)
- OTP (orthopedia homeobox)
- HAGH (hydroxyacylglutathione hydrolase)
- DPM3 (dolichyl-phosphate mannosyltransferase subunit 3, regulatory)
- CAPZA3 (capping actin protein of muscle Z-line subunit alpha 3)
- KCNA1 (potassium voltage-gated channel subfamily A member 1)
- HSD17B3 (hydroxysteroid 17-beta dehydrogenase 3)
- MRPL22 (mitochondrial ribosomal protein L22)
- MTRES1 (mitochondrial transcription rescue factor 1)
- IQCF3 (IQ motif containing F3)
- CCDC107 (coiled-coil domain containing 107)
- SELENOO (selenoprotein O)
- SEC61B (SEC61 translocon subunit beta)
- CHCHD1 (coiled-coil-helix-coiled-coil-helix domain containing 1)
- OR10H4 (olfactory receptor family 10 subfamily H member 4)
- COMTD1 (catechol-O-methyltransferase domain containing 1)
- OR2AP1 (olfactory receptor family 2 subfamily AP member 1)
- EEF2KMT (eukaryotic elongation factor 2 lysine methyltransferase)
- DEFB108B (defensin beta 108B)
- HSCB (HscB mitochondrial iron-sulfur cluster cochaperone)
- DEFB130B (defensin beta 130B)
- SPATA2L (spermatogenesis associated 2 like)
- MINAR2 (membrane integral NOTCH2 associated receptor 2)
- NTHL1 (nth like DNA glycosylase 1)
- YIF1A (Yip1 interacting factor homolog A, membrane trafficking protein)
- DEUP1 (deuterosome assembly protein 1)
- MRPL41 (mitochondrial ribosomal protein L41)
- LSMEM2 (leucine rich single-pass membrane protein 2)
- OR2M5 (olfactory receptor family 2 subfamily M member 5)
- PAQR9 (progestin and adipoQ receptor family member 9)
- SDHAF1 (succinate dehydrogenase complex assembly factor 1)
- RABEPK (Rab9 effector protein with kelch motifs)
- NPFF (neuropeptide FF-amide peptide precursor)
- METTL26 (methyltransferase like 26)
- MPG (N-methylpurine DNA glycosylase)
- ENDOG (endonuclease G)
- LAMTOR2 (late endosomal/lysosomal adaptor, MAPK and MTOR activator 2)
- CTU2 (cytosolic thiouridylase subunit 2)
- OR51Q1 (olfactory receptor family 51 subfamily Q member 1)
- GHRH (growth hormone releasing hormone)
- PON3 (paraoxonase 3)
- NMRAL1 (NmrA like redox sensor 1)
- IGFLR1 (IGF like family receptor 1)
- MRPL55 (mitochondrial ribosomal protein L55)
- AMBP (alpha-1-microglobulin/bikunin precursor)
- KANTR (KANTR integral membrane protein)
- TPH1 (tryptophan hydroxylase 1)
- PET100 (PET100 cytochrome c oxidase chaperone)
- MRPL58 (mitochondrial ribosomal protein L58)
- SDHAF4 (succinate dehydrogenase complex assembly factor 4)
- INAFM1 (InaF motif containing 1)
- FAM174C (family with sequence similarity 174 member C)
- MARCO (macrophage receptor with collagenous structure)
- GABRR1 (gamma-aminobutyric acid type A receptor subunit rho1)
- CCS (copper chaperone for superoxide dismutase)
- PLAC8L1 (PLAC8 like 1)
- CNMD (chondromodulin)
- DHODH (dihydroorotate dehydrogenase (quinone))
- PMFBP1 (polyamine modulated factor 1 binding protein 1)
- ARL9 (ARF like GTPase 9)
- GFER (growth factor, augmenter of liver regeneration)
- LIN37 (lin-37 DREAM MuvB core complex component)
- MYMX (myomixer, myoblast fusion factor)
- KCNA4 (potassium voltage-gated channel subfamily A member 4)
- DNAJC17 (DnaJ heat shock protein family (Hsp40) member C17)
- P2RY11 (purinergic receptor P2Y11)
- LENG1 (leukocyte receptor cluster member 1)
- MYDGF (myeloid derived growth factor)
- WDR7 (WD repeat domain 7)
- MSRB2 (methionine sulfoxide reductase B2)
- GOLT1A (golgi transport 1A)
- HRC (histidine rich calcium binding protein)
- OR4K5 (olfactory receptor family 4 subfamily K member 5)
- OBP2B (odorant binding protein 2B)
- NENF (neudesin neurotrophic factor)
